Disease: age related macular degeneration 5
Species: Caenorhabditis elegans
Database: Alliance of Genome Resources disease annotations
Description: An age related macular degeneration onferred by heterozygous mutation in the ERCC6 gene on chromosome 10q11.
Identifier: DOID:0110028
Synonyms: ARMD5
Parent terms: is a age related macular degeneration
Evidence codes: IEA electronic annotation

Associated genes (2):
- csb-1 (DNA repair and recombination protein RAD54-like): implicated via orthology, IEA based on ERCC6 (Hsa)
- F53H4.6 (DNA repair and recombination protein RAD54-like): implicated via orthology, IEA based on ERCC6 (Hsa)
